Relations of Homo sapiens RAB1C in curated interaction databases, through Pathway Commons

RAB1C interacts with AXL (IntAct) [PMID 35384245]; DDR2 (IntAct) [PMID 35384245]; GRB2 (IntAct) [PMID 17474147]; IGF1R (IntAct) [PMID 35384245]; KLF15 (IntAct) [PMID 35140242]; LMTK2 (IntAct) [PMID 35384245]; LMTK3 (IntAct) [PMID 35384245]; LTK (IntAct) [PMID 35384245]; OCRL (IntAct) [PMID 25107275]; RAB11A (IntAct) [PMID 29568061]; ROR1 (IntAct) [PMID 35384245]; TGOLN2 (IntAct) [PMID 29568061].